GO term: endopeptidase Clp complex
Species: Mus musculus
Database: Gene Ontology annotations
Description: A protein complex comprised of members of the ClpX, ClpC, ClpD, ClpP or ClpR protein families. ClpPs are the proteolytic subunit of active complexes, and ClpA and ClpX form the regulatory subunits. Enzymatically active and inactive complexes can form.
Identifier: GO:0009368
Parent terms: is a catalytic complex
Child terms with annotated genes: mitochondrial endopeptidase Clp complex (1)
Aspect: cellular component
Evidence codes: IBA biological aspect of ancestor; IEA electronic annotation; ISO sequence orthology; ISS sequence or structural similarity

Genes annotated directly (2):
- Clpp (caseinolytic mitochondrial matrix peptidase proteolytic subunit): part of, ISS; IBA; IEA; ISO
- Clpx (caseinolytic mitochondrial matrix peptidase chaperone subunit): part of, ISS; ISO
